PMC9538974-JCB 202111137 TableS3.xlsx-AD16 EX527 Up Genes GO BP-Unnamed 35
Homo sapiens, Enrichr library Rummagene signatures

Study: PMC9538974
Set type: gene sets mined from supplementary tables of open-access papers
Resource: https://rummagene.com/

Labelled up (16):
MYO1C, CAPN2, IRS2, KIDINS220, PAM, BMPER, NEDD4, PPP1R9B, GRB10, TRPM4, PKD2, PTPRU, CA2, NR2F2, MEGF8, NEO1
